# FOXD4L4 (forkhead box D4 like 4)

Organism: Homo sapiens
Source: ChEA3 tissue library, breast
Content: genes co-expressed with the factor in samples of this tissue

Co-expressed genes (300):
ARID3B, AC010967.1, AC011431.1, C1orf146, RP11-432M8.3, HAPLN4, RPL7AP72, OR7E160P, RP5-1118D24.2, OR14J1, OR52B4, ZNF114P1, RP11-335E8.1, RP11-481A20.8, MTND3P17, RP11-376N17.4, GNG5P3, ARL2BPP2, MTND2P11, H2AB1, UQCRFS1P3, RARRES2P3, RPS2P39, CNN2P12, RP11-677M14.6,
RAF1P1, TBC1D3JP, RP11-593F5.1, SSX9P, MED15P4, IGLJCOR18, RP4-592A1.2, MTCO3P17, RP11-795A2.2, AC017079.4, GOLGA6L4, RP11-1137G4.5, ANKRD20A18P, MT3, TRGV6, RPL7AP12, RP11-323A7.1, CTC-344H19.6, OR7E161P, SNX18P2, BCOR, SOCS5P4, IL36G, MTCO2P17, MTND1P36,
ZBED1P1, CTB-186H2.2, TRAV24, DCANP1, ZSWIM5P1, OR7E89P, RPL23AP96, RND2, RP11-274M17.2, RP4-592A1.4, AL662852.1, AL929561.1, BX248413.1, CR388407.1, CR547123.1, CR933783.1, GOLGA6L3P, SOX5P1, OR1S1, OR4F6, CTB-14A14.2, MTND4LP17, RP13-93L13.1, MTCO1P54, NAMPTP2,
TAS2R39, TBC1D3P1, KB-1572G7.5, HLA-U, RP4-778K6.1, SH2D6, MTND4LP2, MOGAT1, RP11-241I20.4, TRAV25, PRR35, RP1-300I2.2, RP11-432M8.16, MTATP6P17, FSHR, AC011233.2, TMEM207, KRTAP19-8, AC016991.1, VDAC2P4, SSX7, ZNF74, MED15P8, CTC-571O20.1, BCAS2P3,
RP11-288E14.2, UBE2Q2P6, RPEP6, DBET, UBE2F-SCLY, RBPJP5, OR2T33, TET1P1, KCTD16, YWHAEP7, FAM166AP3, RP11-88E18.1, METTL24, SLC18A3, MTCO3P8, OR5AC1, WEE2, RP11-432M8.2, DUX4L33, FGD5P1, WASF5P, LSM3P5, RP11-72K17.1, ARHGAP42P3, PLA2G12AP2,
RP11-467I20.4, MTND1P29, RP11-56M3.1, CTB-60B18.10, ALG1L11P, CTD-2302E22.1, RPL23AP20, RP11-341D18.5, SPDYE2B, AC243790.1, RP11-7F18.1, H2AC3P, OR7E87P, MTCO1P8, FAM24A, SFTPA2, GARIN3, OR2B4P, RP11-760D2.4, AP000648.6, CTB-50E14.5, HSD3B2, FTOP1, CERK, AC098614.1,
HNRNPA1P5, OR52Q1P, FAM174A, DGKD, VN1R48P, SLC29A4P2, RP11-864I4.1, RP11-677M14.5, AC002486.3, TAAR1, SLC25A5P3, RP11-466C23.5, RPL13P6, RP11-822E23.3, UBE2O, PDCD5P2, DUX4L31, KRT76, KRTAP1-3, MTND2P26, VDAC1P9, BICDL1, C10orf105, OACYLP, PPP1R26P3,
RP11-754I20.3, RP4-682E18.1, OR7E117P, DPY19L1P1, RP4-607J2.1, BEND7P1, SNX18P5, TAS2R2, PPP1R26P5, GOLGA6L9, TIFAB, TCEAL4P1, NCF1, RP11-97I14.1, CHAT, RP4-736I12.1, DNAJC18, TAS2R41, MYO5BP1, RPS2P55, MYO5BP2, MED10, IL22RA2, RP11-861L17.2, CORO2A,
RP11-575C1.1, RPL31P56, AC062016.1, CTD-2666L21.3, SLC7A15P, RPL26P35, AC005033.6, MYO5BP3, RP11-510M2.4, TEDDM2P, OR52L1, IGKV3D-34, IGKV3-34, PKP4P1, CTD-3073N11.7, AC000362.1, OR10X1, RP11-188P8.3, IGHV3OR16-12, AC073465.2, RP11-63N3.2, RP11-466G12.2, PARD6A, RP11-275A14.1, NODAL,
DUOX2, SLC35G6, MTND5P3, MILR1, PIP5K1P1, ABCC12, MTND1P31, GNAI2P2, RP1-209B5.2, RPL3P1, AC084290.2, RP11-707E21.1, RP11-343C2.10, RP11-232D9.2, BTF3P8, RP11-144M17.1, CORO7, MAGEA13P, RPS3AP17, KCNS1, RP11-129H15.1, RP11-3K16.1, TRBV7-1, C16orf82, FAM216A,
SNRPGP16, RP11-597A11.3, RP5-930J4.5, TSSK4, RP11-109L13.1, YWHAQP5, MTND2P25, RPL36AP13, RP4-803A2.2, FCF1P9, RP11-311P8.2, DRICH1, OR7E130P, RPL6P8, NUTM2F, SUB1P4, C3orf85, RP11-680G24.4, PCMTD1P1, RP11-201K10.3, RP11-1137G4.4, SLC9A3P1, RP11-424E7.6, EIF3IP1, OR51B8P,
MYH13, HIC2, NKPD1, OR1D4, RP11-775B15.3, KCNA4, CDH9, NETO1, IMPDH1P10, GEMIN8P2, RP11-457D20.2, BRD9P2, MTND5P15, PEBP1P3, RPL17P40, AK6P2, ELSPBP1, PPP1R26P1, ATP12A, LRRN4, LYZL6, RP11-762J3.1, OR1F2P, SDAD1P2, NBPF22P
